Organism: Homo sapiens
Source: Harmonizome dataset CCLE Cell Line Gene Expression Profiles
Set type: cell line
Association: gene-cell line associations by differential expression of gene across cell lines
Measurement: gene expression by microarray

High expression (599):
GSC, C20orf141, ZKSCAN1, ENKUR, SOCS3, PRKCE, LOC731424, ADGRE2, GPR84, PHYKPL, LIMK2, SIPA1L1, IL1RAP, CSMD2, BCL2A1, CASP4, STON1, NAMPT, IDH3B, ERCC6L2, GAS1, CD163, GALNT2, PGS1, HLX,
CSRNP1, SYN1, MMP25, PWRN1, ADAM19, IL1R2, IFNGR1, TRIM38, HCG4B, CD274, SLC26A4, SMYD3, TEX29, ZBTB46, KIR2DS4, KIR2DL4, KCNK13, SUPT3H, TPRG1, ANKRD22, MYO1G, IRF5, FBXL13, GK, YTHDC1,
NCOA7, TPK1, PCED1A, KIR2DL3, CD93, HCK, IER5, LINC00520, OGT, GADD45A, ALAS1, SCAND3, ACAP1, SBNO2, STRIP2, NOD2, IL4R, RASA2, PFKFB3, TNFRSF10C, NCR1, GCNA, FAM50B, JAK3, JUNB,
GYG1, GALNS, ZNF311, XRRA1, DMRT1, ALPK1, LTB4R, FLOT2, CMAHP, EPAS1, PDE4D, SYTL3, ARID4B, MACROD2, BCL3, IRF2, KLHL12, CSGALNACT2, PIGA, ERI1, TNKS2, SH2D2A, GPR65, LINC01588, ZFYVE28,
CCDC125, TLE3, GPATCH2, PDZD2, AQP9, LOC157273, OSM, KIR3DL1, SH2D1B, HAVCR2, SLC5A7, PRF1, SLC25A37, VPS16, LOC400655, SLC12A8, FMNL1, BATF3, TRAV13-1, TSLP, CCDC71L, ALKAL2, SOS2, FBXL17, CEP120,
PPP2CA, PPP1R15B, GALM, TDRD9, DEFB123, KDM7A, MTR, STX11, CSF1R, PHF11, SERPINA1, RAET1E, TMEM260, PCNX2, THUMPD2, LINC00313, VNN3P, IL26, IL22, LY86-AS1, CEBPB, USP32, LOC286178, TRAV13-2, FOSL2,
TM6SF1, ZNF264, WNT3, RIPK1, HCG11, OR5AK4P, CWC27, TMEM132D, MCTP2, KLF10, MIER3, SNHG32, TEAD3, NAGS, PTGS2, NKG7, KIR3DL2, TNFRSF4, MTMR7, CFAP57, NDST2, G0S2, ZBTB43, CD300C, IL2RA,
ACOT12, MAPK14, QTMAN, KIF21B, AMPD3, ROR2, USP36, ZCCHC9, ADGRG3, RAB29, CYP27B1, RAB40A, PIK3R6, EXOC2, POC5, GBP2, ELL, GPLD1, S100G, GZMB, SDE2, FBXO38, NFIL3, WDR26, WHR1,
RYR2, CSNK1A1, ARAP2, CARS1, DTHD1, CDK5RAP2, DMBX1, MSH3, IL19, FNDC3B, LRIF1, RNF32-DT, TRIM52, PRKN, EBF4, FAM161B, TMPRSS11D, CLTC-IT1, PIM3, SOD2, MYBPC2, SEC31B, ZC3H11A, CASC15, USP6,
CPD, RBBP5, ST3GAL1, FNDC9, LINC00184, DESI2, EIF2D, HGC6.3, DYRK1A, CYP26B1, IL1R1, SAMD4A, LOC100506476, ELK4, TINF2, PPP4R1L, TRAV30, RUNX2, FLOT1, ALK, ATF3, SQOR, DEFB127, IL17B, SH3PXD2B,
BABAM2, PDE4DIP, ERC2-IT1, LIMS1, RBM34, DICER1-AS1, LOC647323, GRPEL2, ZNF621, STING1, EXOC8, ANGEL2, TRAV8-3, MAP3K20, TNFRSF8, FCAR, RCAN2, ST20, UBE2D3, BTF3, RPPH1, HRH4, BTN2A1, MMP20, IK,
SIRT1, HDAC4, CFI, SNRNP48, SMAD5, GLB1L3, RNF32, CBLB, CASP1, BRD2, SELPLG, ALLC, NSD1, GPR85, PNPLA8, IGHV1-2, LINS1, ZNF391, LSM11, GSAP, OR8D2, MAK, MYPN, C6orf62, BHLHE40,
NIBAN1, KIF5A, SNTG2, PIK3AP1, OR1A2, NPC1, SLC51A, ABCA13, C9orf72, ANKRD13C, KCTD10, SLC16A7, DCP2, PJA2, RAD17, UPP1, IFI16, MAN1C1, C1orf94, IRF2BPL, ZNF41, VAMP4, PSTPIP1, IL18RAP, IL2RB,
GRIK1-AS2, SLF2, LTBP1, SMARCAD1, YOD1, PRR11, SPRY3, RGS14, RORC, NLRP3, PLRG1, POMC, CDYL2, ACER1, CYTH4, MAPKAPK2, FHAD1, TRAV12-1, TAF1B, IQUB, FAM20A, LINC00687, TIMP1, RASAL3, PPP1R15A,
TTLL13, ACTR3, SPATA7, RAB3GAP2, HTRA3, SMIM3, CDK7, SIPA1, MCF2L2, CTSL, TMEM161B, PHF21A, DICER1, KIR2DL1, H6PD, TNFRSF18, KDM4C, LCA5L, NIT1, CACNA2D2, THRSP, C22orf23, LOC100506834, MTX3, IL36R,
OR3A1, CAMTA2, NCAM2, DCTD, POLK, ACBD3, TTC39B, MC1R, UBXN2B, LGALS8, JMJD6, DORIP1, LBP, LEPR, TRPC3, MDM4, ERC2, ETS1, THSD7A, OSCAR, RALGDS, TADA2B, HIVEP2, LOC100130111, LCP1,
PLD1, SERPINB4, HAUS4, PRDM4, FRY, PRKAR1A, LOC100130357, HAPSTR1, NFKBIZ, RORA, RUNX3, DHX16, HUWE1, GABPB1, PLGRKT, SERPINB1, CHD1, AZI2, LOC100129104, PTPN2, SPRTN, CTDP1, BIRC3, MTHFD2L, PCNX1,
SDCCAG8, LOC284561, FIGLA, LYSMD3, KDM6B, PKD1L1, LRRC63, POPDC3, F12, DMTF1, TNF, DNAH10, SMTN, ITPRIP, DCP1A, AMER2, FAM89A, EPRS1, FCHSD1, CYTIP, BMAL2, OR2C1, SNAP47, EPB41L4A-AS1, KRT38,
SKIC3, MGC12916, PPP4R3A, LINC00612, HABP4, HIVEP1, BCOR, TES, CAMLG, ADPRH, NOD1, SNHG15, DNAJC27, MAST4, SCYL3, ALB, IL6R, SHOC1, RFPL1S, OGA, NR3C1, GLUD1, ZNF275, MYO18B, PPIL4,
KCNQ3, IL7, TSNAX, SRP19, GGPS1, UMOD, IER2, RAD50, SERPINB8, ZNF460, SIPA1L2, ZNF438, ZNF280C, SMPDL3A, OSMR, SERTAD1, ARHGAP30, PPARD, RIMOC1, LONRF3, STAMBPL1, CNIH4, SMG6, METTL14, DRD5,
IL18R1, NAPSA, ZSCAN9, FUT7, HDC, TBC1D14, HTATSF1P2, GPR171, MFF, SMG7, IL23R, SNW1, ZNF655, SH3BP2, TCN2, UPK1B, FEM1C, GATM, MTMR6, LOC100134368, POPDC1-AS1, ASGR2, EPPIN, NSL1, SAMSN1,
UBLCP1, LMNB1, HDAC9, UBA6, ARID4A, MTHFD2, NLRP7, NEIL1, KLHL28, MXD1, HBEGF, SNAPC1, ELL2, IAH1, CBL, SARS1, PPP6R3, ZC2HC1C, LETM2, ENOX2, ARHGEF10, MSL3, RBMXL2, TNFRSF25, MITD1,
MOB3B, KIRREL2, CYBC1, HEATR1, WDR41, ETV3, PRRC2C, ZSCAN30, KBTBD11, ZNF496, ETS2, CFHR2, PLSCR1, NPAS3, COG2, SHMT2, GTPBP2, SSH1, FAF2, BCL6, HELB, FLJ38717, ODAPH, THPO, KRTAP4-5,
SEC24A, CCNH, CCL20, LAMB1, LATS2, BDP1, XRN2, FNIP2, SLC2A3, TNFSF14, DEDD, SLC4A5, TVP23C, MYL12A, RAB24, PPWD1, TREM1, ADAMTSL4, TRAV8-6, RC3H1, HIPK2, IFRD1, CST7, TRIM39

Low expression (220):
ZNF555, TBC1D1, MRPL17, CTNNBIP1, ZNF252P, PLEKHA1, MEFV, COA4, TSC22D1-AS1, CCT5, NR2E3, SNN, ZNF765, SQLE, LINC00615, LANCL2, PCDHB17P, GNPTAB, ZNF706, TMEM97, PPP1R37, NCLN, PTRH2, UQCR11, MLYCD,
SAC3D1, MLEC, RAB11A, POP1, IL1RAPL1, DYNLT3, TPO, ZNF140, GPD2, FASLG, LOC400692, PPP1R14A, XPNPEP1, SPRYD4, SYNJ2, SWAP70, ALDH3B2, ZMYND19, PCYT2, HS6ST3, ALPP, CLTC, BRINP2, SLC2A8, INPP5F,
ZNF891, SLC25A25, PLAAT2, KANK3, ZNF585A, OGDHL, GCFC2, DIP2B, DCAF13, SIMC1, RXRA, ZDHHC21, CTPS1, SOX14, ZNF10, HDGFL2, POLR2L, PTK2, ARHGDIG, RALGPS2, FKBP2, RAB40B, PWWP3B, TM2D3, ZNF302,
DPYSL4, TLDC2, POLR1A, ADCK1, BCAS1, ZNF594, NFATC2, FFAR4, RGS7BP, ZNF468, SNORD114-3, GYPE, MTCH2, RABGAP1L, MIEN1, SENP8, NRXN2, ARMCX5, AGK, PTGES2, ZNF136, EI24, AK1, LOC339352, RNF151,
REM1, GATD1, PCDHB7, MPIG6B, METTL1, TALDO1, ZNF341, DUSP23, POP5, PHB1, ZNF417, LOC100507564, VPS37B, SLC66A2, TNNC1, DHCR24, PSMA2, GRIK3, PC, DPH2, SLBP, MOCS1, ZNF160, KDM5B, ATPSCKMT,
ZNF558, NR2F2, NKAIN3, RMND5A, ZNF260, CLUH, GPR137B, TIGD5, PEX10, RBM45, COMMD7, MRPS12, BCCIP, KAT2A, UNC119, CNN1, TELO2, CLN6, DNMT3A, STAG2, ASB5, FLNB, UTP4, CASKIN2, TEF,
PPARG, SPAG16, CDK4, ELF4, PGAM2, GALNT1, CRYBA2, COTL1, KCNH5, RNF126, TOMM5, CASC2, COQ2, HSD17B12, TSC22D1, BAALC-AS2, ABHD11, PYCR3, TUBA1B, DPP3, RDH13, ZNF709, PEF1, SGTA, CKAP4,
ZNF77, UNG, SH3GL1, TNNT2, INS, TCTA, WDR77, SLC5A11, ZNF223, ZNF566, NDUFA11, CTDSPL, PDLIM1, ICA1L, RRAS2, CCKBR, HPSE, SLC5A4, QRICH2, OBSL1, ABHD6, ZFPM1, CKB, PKN3, HERC2,
RAB2A, NOL4L, ZNF668, BCL2L10, CORO1B, PTPN23, SPG21, ZNF222, TUBB4B, RHEB, TNNT3, APOO, NRTN, ZNF559, LACTB2, ANAPC5, IQCF6, GGA2, PCDHGA11, LOC285740

Gene list: DEL
